Gene list: H2AX complex, isolated from cells without IR exposure
Species: Homo sapiens
Database: Harmonizome dataset CORUM Protein Complexes
Link: http://mips.helmholtz-muenchen.de/genre/proj/corum/complexdetails.html?id=1223
Set type: protein complex
Association: protein-protein complex associations from curated complexes
Measurement: association by literature curation

Genes (13):
NPM1, CALR, H4C15, H2AX, HNRNPR, PABPC1, EIF3L, SSB, CALM2, H2BC26, SSRP1, SUPT16H, HSPA5
